Organism: Homo sapiens
Source: miEAA, GO Annotations indirect mature

microRNAs (390):
hsa-let-7b-5p, hsa-let-7c-5p, hsa-let-7f-2-3p, hsa-miR-1-3p, hsa-miR-100-5p, hsa-miR-101-3p, hsa-miR-103a-3p, hsa-miR-106a-5p, hsa-miR-106b-5p, hsa-miR-10a-5p, hsa-miR-1185-1-3p, hsa-miR-1185-2-3p, hsa-miR-1202, hsa-miR-1206, hsa-miR-1225-3p, hsa-miR-1226-3p, hsa-miR-122b-5p, hsa-miR-124-3p, hsa-miR-1245a, hsa-miR-1246, hsa-miR-1251-3p, hsa-miR-1251-5p, hsa-miR-1253, hsa-miR-125b-5p, hsa-miR-1266-5p,
hsa-miR-1271-3p, hsa-miR-1277-5p, hsa-miR-1298-3p, hsa-miR-130a-3p, hsa-miR-130b-3p, hsa-miR-1322, hsa-miR-137-3p, hsa-miR-138-1-3p, hsa-miR-139-5p, hsa-miR-140-5p, hsa-miR-142-3p, hsa-miR-142-5p, hsa-miR-144-3p, hsa-miR-1468-3p, hsa-miR-146b-3p, hsa-miR-1470, hsa-miR-148a-3p, hsa-miR-148b-3p, hsa-miR-151a-5p, hsa-miR-152-3p, hsa-miR-155-5p, hsa-miR-15a-5p, hsa-miR-15b-5p, hsa-miR-16-1-3p, hsa-miR-16-5p,
hsa-miR-17-5p, hsa-miR-181c-3p, hsa-miR-181d-3p, hsa-miR-181d-5p, hsa-miR-1827, hsa-miR-186-3p, hsa-miR-186-5p, hsa-miR-1908-3p, hsa-miR-1909-5p, hsa-miR-190a-5p, hsa-miR-190b-5p, hsa-miR-191-5p, hsa-miR-1915-3p, hsa-miR-192-5p, hsa-miR-193a-3p, hsa-miR-193b-3p, hsa-miR-195-5p, hsa-miR-197-3p, hsa-miR-197-5p, hsa-miR-198, hsa-miR-19a-3p, hsa-miR-19b-3p, hsa-miR-200a-3p, hsa-miR-203b-5p, hsa-miR-204-3p,
hsa-miR-204-5p, hsa-miR-205-5p, hsa-miR-20a-5p, hsa-miR-20b-5p, hsa-miR-21-5p, hsa-miR-211-5p, hsa-miR-2110, hsa-miR-2115-3p, hsa-miR-212-5p, hsa-miR-214-5p, hsa-miR-215-5p, hsa-miR-218-5p, hsa-miR-219a-5p, hsa-miR-222-3p, hsa-miR-224-3p, hsa-miR-2276-5p, hsa-miR-24-3p, hsa-miR-2682-5p, hsa-miR-26b-5p, hsa-miR-27a-3p, hsa-miR-27b-3p, hsa-miR-27b-5p, hsa-miR-29a-3p, hsa-miR-29a-5p, hsa-miR-29b-2-5p,
hsa-miR-29b-3p, hsa-miR-29c-3p, hsa-miR-301a-3p, hsa-miR-301b-3p, hsa-miR-30a-5p, hsa-miR-30b-5p, hsa-miR-30c-5p, hsa-miR-30d-5p, hsa-miR-30e-5p, hsa-miR-3120-3p, hsa-miR-3122, hsa-miR-3128, hsa-miR-3132, hsa-miR-3141, hsa-miR-3150b-3p, hsa-miR-3152-5p, hsa-miR-3153, hsa-miR-3162-5p, hsa-miR-3173-5p, hsa-miR-3176, hsa-miR-3187-3p, hsa-miR-3192-3p, hsa-miR-3192-5p, hsa-miR-3194-3p, hsa-miR-32-5p,
hsa-miR-3200-3p, hsa-miR-320a-3p, hsa-miR-330-3p, hsa-miR-335-3p, hsa-miR-335-5p, hsa-miR-338-5p, hsa-miR-33b-3p, hsa-miR-342-5p, hsa-miR-34b-5p, hsa-miR-3529-3p, hsa-miR-3606-5p, hsa-miR-361-3p, hsa-miR-3612, hsa-miR-3618, hsa-miR-3622a-5p, hsa-miR-3650, hsa-miR-3657, hsa-miR-3662, hsa-miR-3666, hsa-miR-369-3p, hsa-miR-373-3p, hsa-miR-374a-5p, hsa-miR-374b-5p, hsa-miR-375-3p, hsa-miR-376a-2-5p,
hsa-miR-376a-5p, hsa-miR-378a-3p, hsa-miR-3913-5p, hsa-miR-3920, hsa-miR-3922-3p, hsa-miR-3923, hsa-miR-3942-5p, hsa-miR-3972, hsa-miR-3977, hsa-miR-409-3p, hsa-miR-409-5p, hsa-miR-410-3p, hsa-miR-412-5p, hsa-miR-421, hsa-miR-424-5p, hsa-miR-425-5p, hsa-miR-4251, hsa-miR-4255, hsa-miR-4258, hsa-miR-4271, hsa-miR-4289, hsa-miR-4295, hsa-miR-4314, hsa-miR-432-5p, hsa-miR-4329,
hsa-miR-4423-3p, hsa-miR-4426, hsa-miR-4443, hsa-miR-4445-5p, hsa-miR-4446-5p, hsa-miR-4455, hsa-miR-4460, hsa-miR-4462, hsa-miR-449c-5p, hsa-miR-450a-1-3p, hsa-miR-450b-5p, hsa-miR-4518, hsa-miR-451a, hsa-miR-4524a-5p, hsa-miR-4524b-5p, hsa-miR-4529-5p, hsa-miR-454-3p, hsa-miR-4645-3p, hsa-miR-4646-5p, hsa-miR-4647, hsa-miR-4651, hsa-miR-4662b, hsa-miR-4664-5p, hsa-miR-4667-3p, hsa-miR-4668-5p,
hsa-miR-4669, hsa-miR-4684-5p, hsa-miR-4685-5p, hsa-miR-4689, hsa-miR-4691-3p, hsa-miR-4693-3p, hsa-miR-4694-3p, hsa-miR-4694-5p, hsa-miR-4697-3p, hsa-miR-4698, hsa-miR-4703-5p, hsa-miR-4710, hsa-miR-4712-5p, hsa-miR-4720-5p, hsa-miR-4725-3p, hsa-miR-4725-5p, hsa-miR-4727-3p, hsa-miR-4733-5p, hsa-miR-4746-3p, hsa-miR-4747-5p, hsa-miR-4749-3p, hsa-miR-4753-5p, hsa-miR-4755-5p, hsa-miR-4762-3p, hsa-miR-4768-5p,
hsa-miR-4774-3p, hsa-miR-4782-3p, hsa-miR-4784, hsa-miR-4799-3p, hsa-miR-484, hsa-miR-485-5p, hsa-miR-486-5p, hsa-miR-487a-5p, hsa-miR-487b-5p, hsa-miR-491-5p, hsa-miR-495-3p, hsa-miR-497-5p, hsa-miR-4999-3p, hsa-miR-5006-3p, hsa-miR-5006-5p, hsa-miR-5008-5p, hsa-miR-503-5p, hsa-miR-505-5p, hsa-miR-508-3p, hsa-miR-5088-5p, hsa-miR-510-5p, hsa-miR-513a-5p, hsa-miR-515-3p, hsa-miR-516b-5p, hsa-miR-517-5p,
hsa-miR-518a-5p, hsa-miR-518c-5p, hsa-miR-5196-5p, hsa-miR-519d-3p, hsa-miR-519e-3p, hsa-miR-520d-5p, hsa-miR-522-3p, hsa-miR-524-5p, hsa-miR-527, hsa-miR-544a, hsa-miR-548aj-5p, hsa-miR-548ao-5p, hsa-miR-548at-5p, hsa-miR-548av-3p, hsa-miR-548av-5p, hsa-miR-548aw, hsa-miR-548ax, hsa-miR-548c-3p, hsa-miR-548f-5p, hsa-miR-548g-3p, hsa-miR-548g-5p, hsa-miR-548k, hsa-miR-548n, hsa-miR-548x-5p, hsa-miR-550a-3-5p,
hsa-miR-550a-5p, hsa-miR-551b-5p, hsa-miR-5580-5p, hsa-miR-5582-5p, hsa-miR-5588-5p, hsa-miR-5590-3p, hsa-miR-564, hsa-miR-5682, hsa-miR-5688, hsa-miR-5690, hsa-miR-5691, hsa-miR-5692b, hsa-miR-5692c, hsa-miR-571, hsa-miR-574-5p, hsa-miR-585-5p, hsa-miR-608, hsa-miR-619-5p, hsa-miR-623, hsa-miR-646, hsa-miR-649, hsa-miR-650, hsa-miR-6506-5p, hsa-miR-6507-3p, hsa-miR-6513-5p,
hsa-miR-6514-3p, hsa-miR-6515-5p, hsa-miR-656-5p, hsa-miR-663b, hsa-miR-6715a-3p, hsa-miR-6715b-3p, hsa-miR-6718-5p, hsa-miR-6733-5p, hsa-miR-6735-3p, hsa-miR-6737-5p, hsa-miR-6739-5p, hsa-miR-6747-5p, hsa-miR-6756-5p, hsa-miR-6757-5p, hsa-miR-6761-5p, hsa-miR-6764-5p, hsa-miR-6766-3p, hsa-miR-6766-5p, hsa-miR-6768-3p, hsa-miR-6769a-3p, hsa-miR-6770-5p, hsa-miR-6777-3p, hsa-miR-6780b-5p, hsa-miR-6782-5p, hsa-miR-6796-3p,
hsa-miR-6799-3p, hsa-miR-6805-3p, hsa-miR-6808-3p, hsa-miR-6809-3p, hsa-miR-6811-3p, hsa-miR-6812-5p, hsa-miR-6813-3p, hsa-miR-6819-5p, hsa-miR-6822-3p, hsa-miR-6823-5p, hsa-miR-6832-3p, hsa-miR-6833-3p, hsa-miR-6837-5p, hsa-miR-6838-5p, hsa-miR-6847-3p, hsa-miR-6850-3p, hsa-miR-6851-3p, hsa-miR-6853-3p, hsa-miR-6858-5p, hsa-miR-6865-3p, hsa-miR-6867-5p, hsa-miR-6868-5p, hsa-miR-6871-3p, hsa-miR-6884-3p, hsa-miR-6884-5p,
hsa-miR-6887-3p, hsa-miR-6890-5p, hsa-miR-6892-5p, hsa-miR-6894-5p, hsa-miR-7-1-3p, hsa-miR-7-2-3p, hsa-miR-7-5p, hsa-miR-7108-3p, hsa-miR-7108-5p, hsa-miR-7113-5p, hsa-miR-7154-3p, hsa-miR-760, hsa-miR-765, hsa-miR-766-5p, hsa-miR-770-5p, hsa-miR-7845-5p, hsa-miR-7855-5p, hsa-miR-7973, hsa-miR-7976, hsa-miR-7977, hsa-miR-8054, hsa-miR-8057, hsa-miR-8062, hsa-miR-8063, hsa-miR-8079,
hsa-miR-874-3p, hsa-miR-877-3p, hsa-miR-885-3p, hsa-miR-887-5p, hsa-miR-9-5p, hsa-miR-921, hsa-miR-922, hsa-miR-92a-2-5p, hsa-miR-92a-3p, hsa-miR-92b-3p, hsa-miR-93-3p, hsa-miR-93-5p, hsa-miR-95-5p, hsa-miR-98-5p, hsa-miR-99b-3p

microRNA set: Golgi stack (GO:0005795)
